Organism: Danio rerio
Source: Alliance of Genome Resources disease annotations
Evidence codes: IEA electronic annotation

Associated genes (33):
- map2k6 (mitogen-activated protein kinase kinase 6): implicated via orthology, IEA based on MAP2K6 (Hsa)
- tnnt2b (troponin T type 2b (cardiac)): implicated via orthology, IEA based on TNNT2 (Hsa)
- tnni2a.1 (troponin I type 2a (skeletal, fast), tandem duplicate 1): implicated via orthology, IEA based on TNNI3 (Hsa), Tnni3 (Mmu)
- mypn (myopalladin): implicated via orthology, IEA based on Mypn (Mmu)
- myhc4 (myosin heavy chain 4): implicated via orthology, IEA based on Mhc (Dme)
- tnni2b.2 (troponin I type 2b (skeletal, fast), tandem duplicate 2): implicated via orthology, IEA based on TNNI3 (Hsa), Tnni3 (Mmu)
- smyhc2 (slow myosin heavy chain 2): implicated via orthology, IEA based on Mhc (Dme)
- myh6 (myosin, heavy chain 6, cardiac muscle, alpha): implicated via orthology, IEA based on Mhc (Dme)
- tnnt2c (troponin T2c, cardiac): implicated via orthology, IEA based on TNNT2 (Hsa)
- myh7l (myosin heavy chain 7-like): implicated via orthology, IEA based on Mhc (Dme)
- tnnt2a (troponin T type 2a (cardiac)): implicated via orthology, IEA based on TNNT2 (Hsa)
- myhz2 (myosin, heavy polypeptide 2, fast muscle specific): implicated via orthology, IEA based on Mhc (Dme)
- smyhc1 (slow myosin heavy chain 1): implicated via orthology, IEA based on Mhc (Dme)
- wrn (WRN RecQ like helicase): marker via orthology, IEA based on WRN (Hsa)
- desmb (desmin b): implicated via orthology, IEA based on DES (Hsa)
- prkcdb (protein kinase C, delta b): marker via orthology, IEA based on Prkcd (Rno)
- ccn2a (cellular communication network factor 2a): marker via orthology, IEA based on Ccn2 (Rno)
- smyhc3 (slow myosin heavy chain 3): implicated via orthology, IEA based on Mhc (Dme)
- tnni2a.3 (troponin I type 2a (skeletal, fast), tandem duplicate 3): implicated via orthology, IEA based on TNNI3 (Hsa), Tnni3 (Mmu)
- scdb (stearoyl-CoA desaturase b): implicated via orthology, IEA based on Desat1 (Dme)
- myhb (myosin, heavy chain b): implicated via orthology, IEA based on Mhc (Dme)
- tnni2b.1 (troponin I type 2b (skeletal, fast), tandem duplicate 1): implicated via orthology, IEA based on TNNI3 (Hsa), Tnni3 (Mmu)
- myhz1.1 (myosin, heavy polypeptide 1.1, skeletal muscle): implicated via orthology, IEA based on Mhc (Dme)
- myhz1.1l (myosin, heavy polypeptide 1.1, like): implicated via orthology, IEA based on Mhc (Dme)
- myhz1.3 (myosin, heavy polypeptide 1.3, skeletal muscle): implicated via orthology, IEA based on Mhc (Dme)
- myh7 (myosin heavy chain 7): implicated via orthology, IEA based on Mhc (Dme)
- prkcda (protein kinase C, delta a): marker via orthology, IEA based on Prkcd (Rno)
- tnni2a.2 (troponin I type 2a (skeletal, fast), tandem duplicate 2): implicated via orthology, IEA based on TNNI3 (Hsa), Tnni3 (Mmu)
- myl13 (myosin, light chain 13): implicated via orthology, IEA based on MYL3 (Hsa)
- scd (stearoyl-CoA desaturase (delta-9-desaturase)): implicated via orthology, IEA based on Desat1 (Dme)
- tnni2a.4 (troponin I type 2a (skeletal, fast), tandem duplicate 4): implicated via orthology, IEA based on TNNI3 (Hsa), Tnni3 (Mmu)
- myhz1.2 (myosin, heavy polypeptide 1.2, skeletal muscle): implicated via orthology, IEA based on Mhc (Dme)
- desma (desmin a): implicated via orthology, IEA based on DES (Hsa)

Further genes annotated to more specific terms (9):
ccl35.2 ccl38.1 ccl38.6 flnca flncb kif20a uts2a uts2b vwf

Disease: restrictive cardiomyopathy
An intrinsic cardiomyopathy characterized by impaired ventricular filling, with normal or decreased diastolic volume of either or both ventricles typically resulting from increased stiffness of the myocardium.
Identifier: DOID:397
Synonyms: constrictive cardiomyopathy; primary restrictive cardiomyopathy; RCM; restrictive cardiomyopathies
Parent terms: is a intrinsic cardiomyopathy
Child terms with annotated genes: familial restrictive cardiomyopathy 6 (1); hypertrophic cardiomyopathy 26 (2); familial restrictive cardiomyopathy 1 (6); familial restrictive cardiomyopathy 3 (3); endomyocardial fibrosis (7)
